positive regulation of branching involved in ureteric bud morphogenesis
Xenopus laevis, Gene Ontology annotations

Any process that increases the rate, frequency or extent of branching involved in ureteric bud morphogenesis, the process in which the branching structure of the ureteric bud is generated and organized. The ureteric bud is an epithelial tube that grows out from the metanephric duct. The bud elongates and branches to give rise to the ureter and kidney collecting tubules.

Identifier: GO:0090190
Parent terms: is a positive regulation of multicellular organismal process; is a regulation of branching involved in ureteric bud morphogenesis; is a positive regulation of morphogenesis of an epithelium
Regulates: positively regulates branching involved in ureteric bud morphogenesis
Aspect: biological process
Evidence codes: ISS sequence or structural similarity

Genes annotated directly (2):
- gdnf.L (glial cell derived neurotrophic factor L homeolog): acts upstream of or within, ISS
- lhx1.L (LIM homeobox 1 L homeolog): acts upstream of or within, ISS
